Organism: Homo sapiens
Source: Probes & Drugs

Targets (12):
- KMT2A (lysine methyltransferase 2A): biochemical pActivity 4.4
- HSD17B10 (hydroxysteroid 17-beta dehydrogenase 10): biochemical pActivity 5.1
- ALDH1A1 (aldehyde dehydrogenase 1 family member A1): biochemical pActivity 6.15
- CASP7 (caspase 7): biochemical pActivity 5.4
- AR (androgen receptor): agonist
- RORC (RAR related orphan receptor C): biochemical pActivity 4.85
- IMPA1 (inositol monophosphatase 1): biochemical pActivity 4.9
- ERAP1 (endoplasmic reticulum aminopeptidase 1): biochemical pActivity 5.76
- CASP1 (caspase 1): biochemical pActivity 5.4
- FFP: biochemical pActivity 4.05
- MEN1 (menin 1): biochemical pActivity 4.4
- HPGD (15-hydroxyprostaglandin dehydrogenase): biochemical pActivity 5.8

Compound: ESCULIN
